Organism: Homo sapiens
Source: ChEA3 tissue library, innate immunity
Content: genes co-expressed with the factor in samples of this tissue

Co-expressed genes (300):
KIF5C, TMEM178B, MAP2, RUFY3, PNMA2, KIF5A, ASXL3, CXADR, NBEA, RP3-403A15.5, ANK2, MAP1B, FNBP1L, ZNF711, SCN3A, TMEFF1, CASK, CNTN1, RBFOX2, NOL4, MYH10, WNK3, PAK3, DCX, CSRNP3,
ABI2, GRIA4, ADGRB3, SOX11, MAGI1, MAGI3, SPTBN1, MAP6, DZIP1, CTNND2, DLG2, UNC5D, PPP1R9A, KIAA1549, FAM171B, KIF3A, LRCH2, GPRASP1, CACNA2D1, ROBO2, CHL1, DLG5, NMNAT2, FAT3, RAB3C,
NAP1L3, LRRC4C, PPFIA2, SCRN1, MYEF2, STOX2, MAPK10, KIF3C, ELAVL2, ADCY1, MBOAT2, DACH1, CLVS2, GRIN2B, KIAA1549L, ADGRL3, YES1, SNAP91, ROBO1, GRIA3, PCDH10, SCN3B, KIF21A, SEMA6A, NEO1,
NOS1AP, TOX3, SOX9, ZNF536, ZIC1, TTC3, CADPS, PCDHB10, AGAP1, CPLX2, ZNF608, DCLK1, TRIM2, GPM6B, PFN2, PCDHA6, MTURN, DPYSL3, KIF1B, ST8SIA2, THSD7A, WASF3, EBF2, KIAA0408, DPP10,
PTPRD, PCDH7, SDK1, ENAH, SYT11, FBXO11, GPR161, SV2A, TCAF1, NOVA1, ARFGEF3, PAX3, RUNX1T1, TMEFF2, MMP16, FSTL5, SYT1, TJP1, BSN, NCKAP1, USP22, PGAP1, WNT3, PCDHB2, SLC35F1,
CACHD1, TMEM47, TRIM9, MPDZ, CASD1, NRXN1, FZD3, RAB6B, POU3F2, GRIA2, PCDH17, NCAM2, NOVA2, VANGL2, GOLGA2P10, SMARCA1, NRCAM, ZNF532, SYT13, POU3F4, MID1, AKAP6, MORN4, SERTAD4, AFDN,
APP, KIF1A, NLGN4X, NRG3, FAM171A1, ZIC3, ZFYVE9, MN1, GPRASP2, PCDHGB7, AKT3, C14orf132, MAP9, MARK1, CNTN4, PTPN21, IRX2, GRIA1, ANKRD50, SORBS1, CD24, NAP1L2, SCN2A, CADM2, PDZRN3,
PEG10, EPB41L4B, NUDT3, DDAH1, SGCB, PPP1R3C, RFX3, ARHGAP21, PRICKLE2, MEGF10, CDC42BPA, MSL1, DYNC1LI2, DENND2A, TENM1, SCAMP1, PGAP4, ADGRL2, HTATSF1, FLRT3, FAM184A, NYAP1, PCDHGB6, CBX1, PNMA8A,
TUBB2B, ARK2C, CDH2, ERBB4, RP11-382A20.3, FHOD3, CRMP1, PCLO, DCLK2, TRPC1, UNC13A, EBF3, B3GALNT1, TMEM200C, RCN1, PARD3B, ZIC4, CFDP1, ARL10, CASTOR3P, NUDT11, MYT1L, FGF11, LIFR, LRP4,
POU3F3, CCDC102B, CDK5R1, PDE3A, SEPTIN3, RBFOX1, LRP6, FIGN, PHF21B, FRRS1L, IRS1, SOX1, TUB, PLPPR4, LRATD1, SOBP, PAFAH1B1, FEZ1, TENM3, CLIP3, SLC17A6, SLAIN1, GAB1, KCNQ2, KAZN,
PAK5, DIRAS1, KLC1, IGDCC4, MPP2, RCN2, TMEM35A, DLG3, PIP4K2B, NEUROD6, PTPRZ1, NINL, ST8SIA1, NAPB, GNG2, XKR7, PARD3, DAB1, RCOR2, TFAP2B, GLI3, RSF1, ID4, LSM14A, KIF26B,
PIK3R3, AUTS2, TNKS, EFNB2, NUDT10, EGLN1, PYGO1, NFIA, ZFHX4, MCF2L, SLC16A14, NCAN, BICD1, PRR36, NREP, ARHGAP35, ADCYAP1R1, ARHGEF25, DPYSL5, PAM, PSD2, PTPN11, CNTNAP2, TSPYL4, NDRG4

Transcription factor: PEG3 (paternally expressed 3)
